microRNA: mmu-miR-762
Species: Mus musculus
Database: DIANA-TarBase v9

Targets supported by HITS-CLIP (206):
Ralgapa1, Cdc42bpa, Dock4, Mknk2, Ccdc141, Cpsf6, Nbeal1, Prr14l, Chd7, Spag9, Usp47, Sec22b, Prkar1a, Tnrc6c, Khsrp, Gpatch8, Tnk2, Iqsec1, Nfib, Zbtb37, Nploc4, Lrif1, Bcl2l2, Mtfr1l, Bms1,
Osbpl9, Egr3, Trio, Ulk2, Filip1, Jmjd1c, Tbl1x, Filip1l, Mthfr, Iqgap1, Igf2r, Epb41l2, Macf1, Auts2, Msl2, Ubap2l, Adgrl3, Yeats2, Prrc2a, Myh8, Nav1, Mapk8, Lrrc8c, Ufl1, Ttn,
Prpf8, Ap2a2, Sh3pxd2a, Slk, Rnf41, Pum3, Kdm5a, Btbd7, Lrch3, Rasl12, Cpsf7, Setbp1, Cand1, Atp11b, Cav1, Gabpa, Huwe1, Ccnj, Hspa4, Golga3, 1110002E22Rik, Tcp1, Pitpna, Mia3, Uqcc1,
Rin2, Sesn3, Zfc3h1, Otud4, Pten, Uggt1, Sec24a, Ipo5, Dennd5b, Psmd11, Tet3, Trpm7, Kif21b, Ece1, Hoxc11, Lifr, Tsc22d1, Med14, Klf3, Ap3d1, Nedd9, St8sia2, Atg13, Kifbp, Cnot4,
Tnfaip1, Stau1, Bltp2, Tsc1, Ppp1cb, Zeb1, Zfp36l1, Fbxw2, Fah, Nr4a1, Mex3a, Rbbp4, Adck2, Tent4b, Son, Tipin, Rfx3, Pfkp, Ssh2, Atp2b4, Stard13, Kdm6b, Celf1, Elk1, Fbxw7,
Zbed6, Tmem182, Scaf1, Notch3, Metap1, Golga4, Trim33, Ankrd17, Smc6, Pdcd10, Abce1, Xpo1, Zfr, Arhgap21, BC031181, Erbin, Maco1, Ankhd1, Trmt1l, Jag1, Pdcd4, Lamp1, Zfhx4, Bmp2k, Phf8,
Ccng2, Dok7, Cdc42se1, Mbnl2, Agap1, Abcg2, Srrm2, Rfx7, Dnajc8, Ehmt1, Hspa9, Eif4g3, Smc3, Gpc1, Caprin1, Gnai2, Atf6, Tcf7, Serpine1, Six4, Tns1, Ago3, Fam168a, Kdelr2, Pgrmc1,
Usp24, Tmbim6, Mon2, Zdhhc8, Map3k2, Tnrc6a, Vta1, Slc6a6, Nrp2, Ano8, Gphn, Apc, Rnf103, Bcar3, Wdr45b, Efr3a, Pacs2, Oxct1, Nfat5, Fat1, Sec24c, Tmed8, Arhgef12, Rbm24, Dicer1,
Smim14, Kdm6a, Tbx1, Rock1, Anapc2, Copg2
